Gene list: Regulation of Potassium Ion Transport (GO:0043266)
Species: Homo sapiens
Database: Enrichr library GO Biological Process 2026
Set type: genes annotated to a Gene Ontology biological process
Resource: http://www.geneontology.org/

Genes (38):
- OXSR1 (oxidative stress responsive kinase 1)
- KIF5B (kinesin family member 5B)
- DRD2 (dopamine receptor D2)
- KCNS1 (potassium voltage-gated channel modifier subfamily S member 1)
- DPP10 (dipeptidyl peptidase like 10)
- CACNA1D (calcium voltage-gated channel subunit alpha1 D)
- STK39 (serine/threonine kinase 39)
- KCNAB2 (potassium voltage-gated channel subfamily A regulatory beta subunit 2)
- KCNAB1 (potassium voltage-gated channel subfamily A regulatory beta subunit 1)
- KCNN2 (potassium calcium-activated channel subfamily N member 2)
- KCNG1 (potassium voltage-gated channel modifier subfamily G member 1)
- ADRA2A (adrenoceptor alpha 2A)
- KCNE5 (potassium voltage-gated channel subfamily E regulatory subunit 5)
- DLG1 (discs large MAGUK scaffold protein 1)
- GNB2 (G protein subunit beta 2)
- CD63 (CD63 molecule)
- TREM2 (triggering receptor expressed on myeloid cells 2)
- KCNIP1 (potassium voltage-gated channel interacting protein 1)
- YWHAE (tyrosine 3-monooxygenase/tryptophan 5-monooxygenase activation protein epsilon)
- KCNE1 (potassium voltage-gated channel subfamily E regulatory subunit 1)
- KCNS2 (potassium voltage-gated channel modifier subfamily S member 2)
- KCNIP4 (potassium voltage-gated channel interacting protein 4)
- KCNH2 (potassium voltage-gated channel subfamily H member 2)
- ACTN2 (actinin alpha 2)
- ANK3 (ankyrin 3)
- PTK2B (protein tyrosine kinase 2 beta)
- KCNG4 (potassium voltage-gated channel modifier subfamily G member 4)
- KCNAB3 (potassium voltage-gated channel subfamily A regulatory beta subunit 3)
- KCNS3 (potassium voltage-gated channel modifier subfamily S member 3)
- DRD3 (dopamine receptor D3)
- CASQ2 (calsequestrin 2)
- KCNG3 (potassium voltage-gated channel modifier subfamily G member 3)
- NOS1 (nitric oxide synthase 1)
- KCNIP2 (potassium voltage-gated channel interacting protein 2)
- DRD1 (dopamine receptor D1)
- KCNIP3 (potassium voltage-gated channel interacting protein 3)
- KCNE2 (potassium voltage-gated channel subfamily E regulatory subunit 2)
- DPP6 (dipeptidyl peptidase like 6)
